Gene list: eed
Organism: Homo sapiens
Source: Harmonizome dataset GeneRIF Biological Term Annotations
Set type: biological term
Association: gene-biological term associations from literature-supported statements describing functions of genes
Measurement: association by literature curation
embryonic ectoderm development. This gene encodes a member of the Polycomb-group (PcG) family. PcG family members form multimeric protein complexes, which are involved in maintaining the transcriptional repressive state of genes over successive cell generations. This protein interacts with enhancer of zeste 2, the cytoplasmic tail of integrin beta7, immunodeficiency virus type 1 (HIV-1) MA protein, and histone deacetylase proteins. This protein mediates repression of gene activity through histone deacetylation, and may act as a specific regulator of integrin function. Two transcript variants encoding distinct isoforms have been identified for this gene. [provided by RefSeq, Jul 2008] (NCBI Entrez Gene Database, 8726)

Genes (6):
- EED (embryonic ectoderm development)
- EZH2 (enhancer of zeste 2 polycomb repressive complex 2 subunit)
- JARID2 (jumonji and AT-rich interaction domain containing 2)
- PPP1R8 (protein phosphatase 1 regulatory subunit 8)
- SOX2 (SRY-box transcription factor 2)
- SUZ12 (SUZ12 polycomb repressive complex 2 subunit)
